Gene list: KEGG_MEDICUS_REFERENCE_CXCR4_GNB_G_SIGNALING_PATHWAY
Species: Homo sapiens
Database: MSigDB 2026.2.Hs, KEGG MEDICUS pathways
Description: Pathway Definition from KEGG: CXCL12 -> CXCR4 -> GNB/G. CXCR4-GNB/G signaling pathway. Pathway ID: N01771. Pathway type: Reference. Pathway class: nt06533 Chemokine signaling.
Exact source: N01771

Members (19):
- GNG3 (G protein subunit gamma 3)
- CXCL12 (C-X-C motif chemokine ligand 12)
- GNG13 (G protein subunit gamma 13)
- GNB3 (G protein subunit beta 3)
- GNB5 (G protein subunit beta 5)
- GNB4 (G protein subunit beta 4)
- GNB2 (G protein subunit beta 2)
- GNG4 (G protein subunit gamma 4)
- GNG7 (G protein subunit gamma 7)
- GNG8 (G protein subunit gamma 8)
- GNG12 (G protein subunit gamma 12)
- GNB1 (G protein subunit beta 1)
- GNG10 (G protein subunit gamma 10)
- GNG2 (G protein subunit gamma 2)
- GNG5 (G protein subunit gamma 5)
- CXCR4 (C-X-C motif chemokine receptor 4)
- GNGT1 (G protein subunit gamma transducin 1)
- GNG11 (G protein subunit gamma 11)
- GNGT2 (G protein subunit gamma transducin 2)
